Gene list: psoriasis
Species: Homo sapiens
Database: Enrichr library OMIM Disease
Set type: genes associated with a disease
Resource: http://www.omim.org/downloads

Genes (11):
- CARD14 (caspase recruitment domain family member 14)
- HLA-C (major histocompatibility complex, class I, C)
- IL23R (interleukin 23 receptor)
- PSORS10 (psoriasis susceptibility 10)
- PSORS11 (Psoriasis susceptibility 11)
- PSORS3 (psoriasis susceptibility 3)
- PSORS4 (psoriasis susceptibility 4)
- PSORS5 (psoriasis susceptibility 5)
- PSORS6 (psoriasis susceptibility 6)
- PSORS8 (psoriasis susceptibility 8)
- PSORS9 (psoriasis susceptibility 9)
